# Negative Regulation of Mononuclear Cell Migration (GO:0071676)

Organism: Homo sapiens
Source: Enrichr library GO Biological Process 2026
Set type: genes annotated to a Gene Ontology biological process
Resource: http://www.geneontology.org/

Genes (16):
SLIT2, BMP5, EMILIN1, PLCB1, NBL1, GCSAM, CD200, MIA3, ADTRP, CD200R1, CCN3, WASL, SLAMF8, DUSP1, GREM1, AKT1
